Disease: melorheostosis
Species: Xenopus tropicalis
Database: Alliance of Genome Resources disease annotations
Description: An osteosclerosis that has material basis in a mutation of the LEMD3 gene which results in a hyperdense bony cortex.
Identifier: DOID:4253
Synonyms: MEL; Melorheostoses; MELORHEOSTOSIS, ISOLATED; MELORHEOSTOSIS, ISOLATED, SOMATIC MOSAIC; Melorheostosis of Leri
Parent terms: is a osteosclerosis
Evidence codes: IEA electronic annotation

Associated genes (1):
- map2k1 (mitogen-activated protein kinase kinase 1): implicated via orthology, IEA based on MAP2K1 (Hsa)
